# N-acetyllactosamine synthase activity

Organism: Homo sapiens
Source: miEAA, miRPathDB GO Molecular function mature

microRNAs (6):
- hsa-miR-185-5p
- hsa-miR-30d-5p
- hsa-miR-3173-3p
- hsa-miR-34a-5p
- hsa-miR-583
- hsa-miR-6891-5p
